Organism: Homo sapiens
Source: Enrichr library lncHUB lncRNA Co-Expression
Set type: genes whose expression correlates most with the named gene across public RNA-seq samples
Resource: https://amp.pharm.mssm.edu/lnchub/

Genes (100):
- TAGLN3 (transgelin 3)
- ACSL6 (acyl-CoA synthetase long chain family member 6)
- ELAVL4 (ELAV like RNA binding protein 4)
- REEP2 (receptor accessory protein 2)
- INA (internexin neuronal intermediate filament protein alpha)
- AGFG2 (ArfGAP with FG repeats 2)
- PDXP (pyridoxal phosphatase)
- NAP1L3 (nucleosome assembly protein 1 like 3)
- MKKS (MKKS centrosomal shuttling protein)
- GABRG2 (gamma-aminobutyric acid type A receptor subunit gamma2)
- RUNDC3A (RUN domain containing 3A)
- RIPPLY2 (ripply transcriptional repressor 2)
- AMER3 (APC membrane recruitment protein 3)
- LECT2 (leukocyte cell derived chemotaxin 2)
- UNC80 (unc-80 subunit of NALCN channel complex)
- ST8SIA3 (ST8 alpha-N-acetyl-neuraminide alpha-2,8-sialyltransferase 3)
- PTPRN (protein tyrosine phosphatase receptor type N)
- SCN3B (sodium voltage-gated channel beta subunit 3)
- GLUD1 (glutamate dehydrogenase 1)
- ASGR1 (asialoglycoprotein receptor 1)
- GLUD2 (glutamate dehydrogenase 2)
- FRRS1L (ferric chelate reductase 1 like)
- SVOP (SV2 related protein)
- DISP2 (dispatched RND transporter family member 2)
- SYP (synaptophysin)
- GNAO1 (G protein subunit alpha o1)
- USP30 (ubiquitin specific peptidase 30)
- GNAZ (G protein subunit alpha z)
- FAIM2 (Fas apoptotic inhibitory molecule 2)
- SMLR1 (small leucine rich protein 1)
- SCAMP5 (secretory carrier membrane protein 5)
- DPP6 (dipeptidyl peptidase like 6)
- KCNB1 (potassium voltage-gated channel subfamily B member 1)
- YPEL4 (yippee like 4)
- DUSP26 (dual specificity phosphatase 26)
- FBLL1 (fibrillarin like rRNA 2'-O-methyltransferase 1)
- TTBK1 (tau tubulin kinase 1)
- SYT4 (synaptotagmin 4)
- AKR1C4 (aldo-keto reductase family 1 member C4)
- SYN1 (synapsin I)
- SHF (Src homology 2 domain containing F)
- TERF2IP (TERF2 interacting protein)
- TMEM198 (transmembrane protein 198)
- MARCHF4 (membrane associated ring-CH-type finger 4)
- RAB3C (RAB3C, member RAS oncogene family)
- SOAT2 (sterol O-acyltransferase 2)
- NYAP1 (neuronal tyrosine phosphorylated phosphoinositide-3-kinase adaptor 1)
- NADK2 (NAD kinase 2, mitochondrial)
- UNC13A (unc-13 homolog A)
- MYT1L (myelin transcription factor 1 like)
- TCEAL7 (transcription elongation factor A like 7)
- TCEAL5 (transcription elongation factor A like 5)
- SV2A (synaptic vesicle glycoprotein 2A)
- C2orf72 (chromosome 2 open reading frame 72)
- SLC7A14 (solute carrier family 7 member 14)
- APLP1 (amyloid beta precursor like protein 1)
- SCN8A (sodium voltage-gated channel alpha subunit 8)
- KIF1A (kinesin family member 1A)
- AP3B2 (adaptor related protein complex 3 subunit beta 2)
- PAK3 (p21 (RAC1) activated kinase 3)
- SCRT1 (scratch family transcriptional repressor 1)
- C17orf100 (chromosome 17 open reading frame 100)
- NALCN (sodium leak channel, non-selective)
- RGS7 (regulator of G protein signaling 7)
- PSD (pleckstrin and Sec7 domain containing)
- AHSG (alpha 2-HS glycoprotein)
- NSG2 (neuronal vesicle trafficking associated 2)
- ADGRA1 (adhesion G protein-coupled receptor A1)
- KCNQ2 (potassium voltage-gated channel subfamily Q member 2)
- RELN (reelin)
- BEX1 (brain expressed X-linked 1)
- ATCAY (ATCAY kinesin light chain interacting caytaxin)
- ASTN1 (astrotactin 1)
- CAMK2N2 (calcium/calmodulin dependent protein kinase II inhibitor 2)
- ABAT (4-aminobutyrate aminotransferase)
- SNAP91 (synaptosome associated protein 91)
- CELF4 (CUGBP Elav-like family member 4)
- NALF1 (NALCN channel auxiliary factor 1)
- ACTL6B (actin like 6B)
- ATP1A3 (ATPase Na+/K+ transporting subunit alpha 3)
- NDRG4 (NDRG family member 4)
- UNC79 (unc-79 subunit of NALCN channel complex)
- NAPB (NSF attachment protein beta)
- NAP1L5 (nucleosome assembly protein 1 like 5)
- NRSN1 (neurensin 1)
- CELF3 (CUGBP Elav-like family member 3)
- NKIRAS1 (NFKB inhibitor interacting Ras like 1)
- TUB (TUB bipartite transcription factor)
- MAPRE3 (microtubule associated protein RP/EB family member 3)
- MAST1 (microtubule associated serine/threonine kinase 1)
- DYNC1I1 (dynein cytoplasmic 1 intermediate chain 1)
- CPLX2 (complexin 2)
- CACNG2 (calcium voltage-gated channel auxiliary subunit gamma 2)
- GPR158 (G protein-coupled receptor 158)
- B4GAT1 (beta-1,4-glucuronyltransferase 1)
- ADGRB3 (adhesion G protein-coupled receptor B3)
- JPH4 (junctophilin 4)
- CDK5R2 (cyclin dependent kinase 5 regulatory subunit 2)
- DENND5B (DENN domain containing 5B)
- CHRNB2 (cholinergic receptor nicotinic beta 2 subunit)

Gene set: SNAP25-AS1
